FGR
Homo sapiens, Harmonizome dataset PhosphoSitePlus Substrates of Kinases

FGR proto-oncogene, Src family tyrosine kinase. This gene is a member of the Src family of protein tyrosine kinases (PTKs). The encoded protein contains N-terminal sites for myristylation and palmitylation, a PTK domain, and SH2 and SH3 domains which are involved in mediating protein-protein interactions with phosphotyrosine-containing and proline-rich motifs, respectively. The protein localizes to plasma membrane ruffles, and functions as a negative regulator of cell migration and adhesion triggered by the beta-2 integrin signal transduction pathway. Infection with Epstein-Barr virus results in the overexpression of this gene. Multiple alternatively spliced variants, encoding the same protein, have been identified. [provided by RefSeq, Jul 2008] (NCBI Entrez Gene Database, 2268)

Link: http://www.ncbi.nlm.nih.gov/gene/2268
Set type: kinase
Association: substrate-kinase associations from low-throughput or high-throughput phosphoproteomics data
Measurement: association by data aggregation

Genes (1):
PTK2
